Relations of Homo sapiens ERRFI1 in MSigDB transcription factor motif sets, through Pathway Commons

ERRFI1 has its expression controlled by CDC5L; CEBPB; EGR1; ESRRA; FOXA1; FOXA2; FOXD3; FOXF2; FOXJ2; FOXL1; FOXQ1; GATA6; HNF1A; MAZ; MEIS1; MIF; MYB; MYOD1; NRF1; POU2F1; POU3F2; RXRB; TCF3; TP53; VDR.
ERRFI1 has its expression controlled by ZEB1.